# hypophysis

Organism: Homo sapiens
Source: Harmonizome dataset TISSUES Text-mining Tissue Protein Expression Evidence Scores
Set type: tissue
Association: protein-tissue associations from automated text-mining of biomedical literature
Measurement: association by text-mining

A small oval endocrine organ that is attached to the infundibulum of the brain, consists of an epithelial anterior lobe joined by an intermediate part to a posterior lobe of nervous origin, and produces various internal secretions directly or indirectly impinging on most basic body functions. (BRENDA Tissue and Enzyme Source Ontology, BTO_0001073)

Genes (1222):
POMC, GNRH1, PRL, TRH, GHRH, CRH, SST, IGF1, AVP, TSHB, GH1, MEN1, GNRHR, INS, VIP, PROP1, NPS, GHRHR, GHRL, POU1F1, ADCYAP1, HESX1, GAL, NPY, LHX3,
PTTG1, GHSR, FSHB, PDYN, NR3C1, ESR1, AIP, FST, LEP, LHX4, CRHR1, SHBG, FSHR, TRHR, GNAS, SSTR5, TH, LHB, ADCY2, SCG5, SSTR2, GCG, THRB, CPE, GHR,
PAM, PRLH, DRD2, TRPC3, TAC1, GNRH2, CSH2, CHGA, OXT, KISS1R, NR5A1, CORT, IGFBP3, SCG2, SSTR1, PRLR, CALCA, CNTN5, TRPC6, FOS, AVPR1B, CSH1, NTS, INHA, TXNRD2,
SERPINA6, PENK, KISS1, PITX1, PRKAR1A, DIO2, AR, ACD, CCK, PGR, PITX2, GRP, VIPR1, NPPA, CHGB, GAST, REN, PCSK1, CRHBP, SSTR3, ESR2, NR0B1, GNRHR2, SSTR4, GH2,
IRF6, LEPR, HSD3B1, IL1B, MC2R, CALM1, FGF1, TRPC7, CALM2, CALM3, FGF2, NR3C2, TG, PCSK2, ARG2, RNASEH2A, DBT, HTN3, ALB, PTH, SOX3, PECR, SULT2A1, UCN, SNED1,
SERPINA7, TBX19, CREB1, CDKN1B, IGSF1, NMB, LHCGR, MIF, PPY, SEM1, IL6, SYP, DDC, CPA6, ADM2, CRHR2, DBH, TGFB1, CARTPT, CPB1, ACVR2A, GALP, IGFBP1, TRHDE, STAR,
HCRT, NMU, THRA, CREM, TSHR, VGF, AGRP, TP53, RB1, PCNA, THOP1, MNX1, PNMT, ACTB, ACVR1B, THRSP, ACTG1, ACE, SCG3, MC3R, CGB8, AMH, RESP18, IGF2, CGB5,
SLC16A2, TF, PTTG1IP, TNF, CGB3, IL1A, PRLHR, CGB7, RAB3B, GNA11, OTX2, NGF, OXTR, PYY, GNA15, MC4R, NPFF, NPPC, ADM, GPHA2, NPFFR1, EGR1, MC5R, ANXA1, HSD11B1,
ENO2, CRY1, JUN, IFI30, CHST8, ALPP, NPAT, DNAH8, ALPL, ALPG, GPR50, GFAP, CGA, HIGD1B, GABBR1, CPD, GALR2, AGT, OPRM1, LAP3, RET, SIX6, PER2, HSD11B2, GPHB5,
RWDD3, STAT5B, GATA2, TAC3, QPCT, PREP, TTR, SHH, MGP, CYP2B6, GAD2, FOXL2, FURIN, FTH1, BMP4, FTL, MKI67, EDN3, NPR1, NEUROD1, ACP3, PCSK1N, KNG1, CDKN2C, NME1-NME2,
MCM8, PROKR2, NKX2-1, GUCY2C, CYP19A1, RAB3A, DIO1, DECR1, FDX1, ANOS1, JAK2, MTNR1A, MBOAT4, SMR3A, AHR, CHD7, SOX2, NPTX2, UCN2, TPO, MARCHF7, SIX3, NME2, NSMF, ELSPBP1,
FGFR4, ODC1, ISL1, GDF9, PRRX2, PGF, TIPRL, GLI2, SMAD2, TRIM37, NMUR2, AVPR2, KCNMA1, BDNF, SOCS3, CDIPT, CDKN2A, PLA2G1B, IGFBP2, CHRFAM7A, PREB, RNPEP, CHAT, ACHE, HSD17B6,
AKT1, ESPL1, FGF8, GLB1, GALR3, TACR3, NPBWR1, IGF1R, FGFR1, YME1L1, BCL2L11, PTHLH, CCKBR, SERPINB8, STAT3, CTRL, UCN3, GAPDH, TSPO, PER1, EYA3, PGPEP1, MME, SYNE2, CNR1,
NCOA1, DIO3, GALR1, CCND1, CDK4, CLEC2A, BMP15, SMUG1, INSR, SLC17A6, SCRT1, HTR1A, ACVR1, PYGM, TMED10, FRY, NF1, FGF10, SUCLG2, S100G, LGALS3, NNAT, NLE1, PYCR1, CASR,
NCAM1, NPW, GSTA2, CPA2, SNAP23, INHBB, NCOR1, MGAM, SYT1, EGFR, RETN, GNAZ, CNOT2, RTP2, AQP2, HPX, CTSD, KLK3, SRY, MC1R, VEGFA, MIB1, CSN1S1, GFRA2, ITGA2,
MGMT, DAD1, NMUR1, HMGA2, NMT1, TPH1, IAPP, DLK1, SRP72, NES, SMAD3, FN1, AFP, PROK2, RAB18, GCK, GPR39, TSKU, GAD1, DEAF1, BCHE, COMT, GSTA1, TNNC1, PTDSS2,
SLC5A5, CCKAR, HAL, ADCYAP1R1, ENPEP, SCTR, LDB1, KLK1, P2RX2, HSD17B1P1, SDHA, NAB1, SERPINA4, DUSP1, PPARG, GIP, TXNL4B, IL2, CYP11A1, LGALS1, UGT1A7, TFAP2A, CASP3, PLG, POU6F1,
UGT1A10, UGT1A8, UGT1A5, UGT1A4, HMGA1, SYTL4, PLOD2, LIFR, APLNR, JUND, ANPEP, EDNRA, KRT8, GNAI2, ADIPOR2, UGT1A9, PTGS2, BGLAP, PIDD1, DDO, FSTL3, NR5A2, NGFR, CTSH, KCNA4,
IVL, RALGAPA1, PDE11A, KCNA5, CST8, CDH1, STXBP1, DLL1, OPRK1, SDHD, NUCB2, LHX2, MLX, ADRB2, NPY2R, G6PD, CSHL1, RBBP5, PCSK6, GNAQ, NPFFR2, FOXP2, HRAS, CLCF1, ADIPOR1,
CERS4, CSN2, MEA1, CDKN1C, STC1, RPIA, CP, AANAT, MCHR1, UGT1A1, SAR1A, PRSS21, HCN3, GSTA3, SMAD4, GSTA4, CD34, SLC2A2, AVPR1A, SRC, CXCL1, BCS1L, TGFBR2, DNASE1, CHST9,
INSL3, KLF10, GPER1, LPO, EDN1, CLOCK, MAPK8, STAT5A, CYP21A2, SDHB, SPAG11A, SYT3, BTNL2, ERGIC2, TBC1D32, IGFBP5, PLOD1, MMP9, RFC2, IFT122, VIPR2, CTNNB1, TMPO, SELENOS, PNOC,
DNPEP, PRRX1, CTSC, RPRM, CD4, PITX3, PSENEN, CREBBP, NOS1, HDC, PMPCA, AASDHPPT, PTK7, RTN1, MLN, DLD, NUCB1, OTX1, ZHX2, PGRMC1, BOC, CRY2, ANXA5, MACROH2A1, PPP2R5B,
ERG, CD68, SPAG11B, CDKN2D, GPR3, IKZF1, PRNP, CCND3, CLTC, CHST10, MRGPRX2, CHST11, NR4A1, MMEL1, CALCB, GPX1, PAX8, TMSB4X, ARNT2, PSMC3IP, MECOM, BAX, RANBP3, SDHC, SIM1,
DNMT3B, OXR1, CDKN1A, OPN5, RLN3, SIX1, GOLPH3, STAB2, LGALS4, GPX4, CNTF, CAT, H2AC14, H2AC7, CES1, FLCN, H2AC12, GJA1, GPR12, H2AJ, PTGDS, TEF, NSF, APP, RHCG,
CYP1A1, CYP11B2, MACROH2A2, AQP9, EHBP1L1, PTH2R, NPR2, H2AC17, H2AB1, H2AB2, H2AZ2, H2AC11, RAPGEF4, VAPA, FGFR2, PAX6, CISH, CRP, GDNF, NMS, H2AC8, H2AC4, P2RY2, AMFR, GUSB,
CDH2, SIX4, ADA, CA4, TEX261, NMBR, IFITM1, CHST12, BMP6, MOCS3, GPX5, NOG, NOTCH1, GLUL, ALDH1A1, IL1RN, PTTG3P, UTS2, SCGN, H3-7, EME2, IFT70B, H3-3B, H3-3A, VAMP2,
PTCH1, PMCH, NHLH2, MSX1, SLC17A7, CFD, MKRN3, FGF3, UBL5, HBA2, IFNA1, LEPROT, PAK3, SP1, MRAP2, EYA1, KNL1, SLC18A3, SPRR1B, AIRE, CTSB, TBP, SKP2, ADCY1, ATP6AP1,
MTOR, SETD1A, STS, CALB1, CRTAC1, CGB1, LAPTM4B, CALCRL, LATS1, SYN1, ADRA2A, ERBB2, HS6ST1, RTRAF, NFIX, RXRB, TACR1, TTC29, ESRP1, IARS1, OVGP1, MIXL1, DNTT, CYS1, GPHRB,
TXN, UGT1A6, HSPA4, DPP7, SERPINB6, MAP2, RENBP, LRIG1, GCGR, QRFPR, CGREF1, SOD2, CALB2, SLC6A7, MOB3B, MAOB, MYO15A, LYZ, RARS1, NAP1L5, TGOLN2, PANX2, UHMK1, CDKN3, GOLGA2,
DAGLB, TSPYL2, TRMT1, TCHHL1, VAMP4, CNTFR, SDCBP, ARF1, SAXO4, PANX3, PSMC2, PAM16, NUP35, GRAP, DAGLA, VAMP3, NEFL, GRK2, PLCB1, EMC3, STK33, RCN3, DRD3, NTF3, RAB3D,
ELK1, RAP2B, RAX, RIN3, SNIP1, DES, PSMA3, PRH2, RGS19, PCSK7, USP33, STYX, CPA5, SNTA1, VWF, SYT17, GGH, BARHL1, CBX4, WSB1, MXRA8, KCNJ12, ARRB2, RAB1B, PTPN3,
ARF3, SYT4, STX6, CHRNA4, BBS2, VIM, STAT1, PPP1R1B, CADPS, RBFOX3, NPAS4, RBM23, LMAN2, RCN1, UTS2B, PEX5, ECRG4, RAB8B, BPIFA2, GOSR2, PIP5KL1, COX17, DBI, PACS1, PDCL3,
PCSK4, PIP5K1A, MT1M, PTPRN, ATIC, PTH2, NRCAM, RASD1, ILDR2, GRIK1, VDR, AP1M1, GTF2B, RIC3, AQP4, DOCK11, SYCN, SCP2, DMXL2, GADD45G, COPS5, MAPK8IP1, PIP5K1B, LMO3, PIP5K1C,
CRYM, MANF, SUPT5H, GRHL1, ECE1, H2BC26, H2BC18, H2BC9, KLK11, KAT5, H2BC5, RXRG, HHIPL1, CACNA1G, H2BC1, CLIC6, EIF5, DNAJC5, RGS12, YKT6, H2BC7, H2BC4, ETV1, SLC30A1, EML2,
WIF1, ILDR1, SCN7A, ADD2, PLVAP, HTR2C, SULT4A1, BMPR1A, PSME1, TECTA, GSN, NACA3P, CPZ, NRDC, OSM, CIB1, TFAP2E, GNAI3, SPSB1, P4HB, PANX1, PON1, HSD17B8, CNST, INSL5,
KRT79, PUS1, ATP6V0A1, UTS2R, KRT15, PRPF18, MPZ, GABRG2, KIFAP3, STX5, CTHRC1, DTNB, SPRR2D, RAB3GAP1, SPRR3, RICTOR, RXRA, ATF6, LPP, CDC42, KCNJ5, UCHL1, EIF2AK3, GLRX, RHOD,
CTNNBIP1, COX5A, MAP4, DGKZ, RBM28, CXCL12, NAPSA, FLG, LACRT, ATP7A, MED23, LRCH4, RNASE3, FXYD6, DMBT1, YBX3, KEL, KAZN, CIAO1, MTNR1B, RGS3, MGLL, NHS, RIMS3, NLRP2,
PRIMA1, MTO1, NFYA, KRTDAP, PLCB4, SLC38A2, HMG20A, RGS1, HSPG2, RGS4, SEMG1, ALG1, KRT14, TCHH, LRIG2, HEPN1, HAP1, ANXA11, NAPA, HTR7, SLC32A1, SLC3A2, VAMP1, TTC8, EXOG,
HCRTR1, STX1B, GSE1, RSPO3, SLCO1C1, RFC5, AHSA1, FXYD2, FABP7, ENTPD2, SLC16A7, MPDZ, CLSTN3, EPRS1, RFC3, FOXE3, MAP3K8, OSTF1, GRIA1, KRT20, EHMT1, CDK11A, CLDN5, RORB, NPB,
SLC16A4, CAPN10, PRSS1, KCNJ8, LGR6, TAP1, SNHG12, TPD52L1, ADRA1D, SLC16A3, SHANK2, QPRT, OR3A1, TJP1, DEPTOR, PTK2B, ABAT, STRA6, AKR1C3, WFS1, HLA-DOB, PGRMC2, TSPYL1, EXOSC8, CANX,
BMAL1, AKAP1, GCKR, NEIL3, FOLR1, OPN4, TDRD6, XPNPEP3, MED28, SLC1A2, ATF4, KCNQ5, HLTF, SNRNP40, NPAS2, CHRNE, SCGB3A2, SLC23A1, KCNJ9, NDUFB11, LMBR1, CALU, ASCL1, REG3A, E2F3,
CRYGD, ITGA8, OLIG1, FCGR1BP, C12orf57, AKAP13, ADAMTS2, XPNPEP2, ADRB1, CHD8, PTPRS, FOXD3, USP5, TIMELESS, SLC6A6, HSF4, LCMT2, VIT, VPS11, PIGF, SLC1A3, TFRC, C1D, NAMPT, SMS,
LRIG3, HLA-G, MUSTN1, THEM5, TNC, PLD1, NOTCH3, RAP1GAP, PGLS, LINS1, PGK1, DNPH1, GLG1, SSBP2, CLDN1, ATXN3, ATF1, HMGN2, CEP290, CLDN7, MSTN, PRTN3, ENPP1, SLC30A5, RIPK4,
LEFTY1, FBXO8, ECT2, TM4SF5, TFF2, NOTCH4, KCNK2, XPNPEP1, TRPV4, MAPT, PCSK5, DEFA1, ID3, ECEL1, AQP8, ADGRL2, DUSP4, TLE2, PSMC6, BCAN, POU3F3, THAP1, SELP, TFF1, ATP2B3,
GPHN, SCN4A, ARNT, SCGB1D2, ALDH1A3, NPTXR, ATP5PF, HRH3, PPIB, DYSF, TXNIP, ERP29, PRKAA1, CXXC5, ACAP3, PSMB4, RARRES2, AEBP1, SMARCA4, NACA, HMGB1, SHC4, CPLX2, CCNT1, S100B,
FOXM1, GP2, BORA, KRT7, DARS1, RFC4, ASMT, ADCY4, ARF6, SYT2, HDAC2, PDE1C, KLK8, FXYD1, RAB27B, MED1, LMO1, CUL4A, ADCY7, NPR3, LIMK2, DDR1, SRPRA, ASPH, SMAD7,
RD3, NOTCH2NLA, NOTCH2, ID2, CDC5L, SCEL, KCNA1, WDFY2, TPH2, AQP5, FLNA, TSPY1, NRL, RGS7, CXCL8, CD164, STATH, ALK, NAV1, EFEMP1, ADCY5, SERPINE2, GIPR, SRSF1, NUPR1,
PCLO, PTDSS1, SLC17A5, TFF3, POU3F2, NLN, ST8SIA4, NEUROD4, RTN4R, DLL4, RCC1, ELL, KCNJ3, RDX, CD79B, ADCY9, NT5C1A, ADCY3, MFGE8, CLDN3, SOD3, UTRN, ZIC1, GIPC1, CTNND1,
LAMA2, RHOA, EML4, TMEM245, LAMB2, ACAA1, DLL3, NR1D1, CNGB3, SCGB2A1, L1CAM, POLK, ID1, NHLH1, ARVCF, LUZP6, DNMT1, RNASE2, IFITM2, OFD1, ZBTB48, H1-5
